GO term: export across plasma membrane
Species: Sus scrofa
Database: Gene Ontology annotations
Description: The directed movement of some substance from inside of a cell, across the plasma membrane and into the extracellular region.
Identifier: GO:0140115
Parent terms: is a transmembrane transport; is a export from cell
Child terms with annotated genes: sodium ion export across plasma membrane (13); potassium ion export across plasma membrane (7); zinc export across plasma membrane (1); sulfite export across plasma membrane (2); phosphate ion export across plasma membrane (1); calcium ion export across plasma membrane (6); xenobiotic detoxification by transmembrane export across the plasma membrane (5)
Aspect: biological process
Evidence codes: IEA electronic annotation

Genes annotated directly: involved in, IEA (9):
- SLC29A4 (solute carrier family 29 member 4)
- GJA1 (gap junction protein alpha 1)
- ABCA1 (ATP binding cassette subfamily A member 1)
- ABCC5 (ATP binding cassette subfamily C member 5)
- SLC22A2 (solute carrier family 22 member 2)
- SLC27A1 (solute carrier family 27 member 1)
- ABCC1 (ATP binding cassette subfamily C member 1)
- ABCG2A (ATP binding cassette subfamily G member 2A)
- A0A900QS94

Further genes annotated to more specific terms (33):
A0A287AXL4, ATP12A, ATP1A1, ATP1A2, ATP1A3, ATP1A4, ATP1B1, ATP1B2, ATP1B3, ATP2B3, ATP4A, ATP4B, KCNE1, KCNE2, KCNE4, KCNE5, KCNH2, KCNQ1, KCNT2, LOC102157639, RALBP1, SLC17A3, SLC24A4, SLC35G1, SLC47A2,
SLC4A4, SLC67A1, SLC8A1, SLC8A2, SLC8A3, SLC9A1, TMEM163, XPR1
